Set: regulation of transcription regulatory region DNA binding (GO:2000677)
Species: Caenorhabditis elegans
Database: WormEnrichr library Coexpression Predicted GO Biological Process 2018
Set type: genes predicted for the term from their co-expression with genes already linked to it

Genes (128):
acin-1, ama-1, ani-1, apc-17, arid-1, aspm-1, athp-2, atm-1, bub-3, C16A11.2, C31E10.5, cec-7, ced-3, ced-9, chl-1, cup-14, cye-1, cyk-4, dna-2, dog-1, dpy-28, ect-2, eel-1, egg-4, egg-5,
egl-45, eri-5, F22G12.4, F39F10.2, fcho-1, gcn-2, gla-3, gpa-16, hcf-1, hcp-1, hcp-4, him-6, hmg-12, hrde-1, hsr-9, icp-1, imb-3, immt-2, jmjd-2, K12D12.5, kca-1, klp-18, klp-19, lem-2, lem-4,
lex-1, lin-13, lin-36, lin-38, mat-3, mcd-1, mcm-10, mcrs-1, mdt-17, mel-28, met-1, mlh-1, mrp-4, mrp-7, msh-6, mtm-9, mys-2, nmy-2, nos-1, nos-3, npp-10, npp-21, npp-3, npp-7, npp-8,
npp-9, ntl-2.2, ntl-3, par-2, pfs-2, phf-10, plk-2, pold-1, pole-1, polh-1, pqe-1, prg-1, rcor-1, rga-3, rga-4, rnp-8, rod-1, sam-10, scc-1, scc-2, sep-1, set-2, set-26, set-9, shq-1,
sinh-1, smgl-2, snrp-200, spd-1, spd-2, spd-5, such-1, sumv-2, T26A8.4, taf-2, taf-6.1, taf-6.2, tba-2, tim-1, tlk-1, top-2, tpxl-1, uba-2, ubr-5, vps-72, wago-4, wbp-11, wee-1.3, xpc-1, xpf-1,
Y57A10A.31, zwl-1, zyg-9
